SLC35F1 (Homo sapiens): relations recorded in curated interaction databases

SLC35F1 interacts with AQP6 (IntAct/BioGRID) [PMID 32296183]; ATP5F1B (IntAct/BioGRID) [PMID 28514442, 33961781]; ATP5PF (BioGRID) [PMID 33961781]; AVPR2 (BioGRID) [PMID 33961781]; BSCL2 (BioGRID) [PMID 33961781]; C5AR1 (BioGRID) [PMID 33961781]; COMT (IntAct/BioGRID) [PMID 32296183]; GJA5 (IntAct/BioGRID) [PMID 32296183]; GJA8 (IntAct/BioGRID) [PMID 32296183]; HTR2C (IntAct/BioGRID) [PMID 28514442, 33961781]; NPY2R (IntAct/BioGRID) [PMID 28514442, 33961781]; SLC35C2 (IntAct/BioGRID) [PMID 32296183]; TMEM14B (IntAct/BioGRID) [PMID 32296183]; TMEM169 (BioGRID) [PMID 33961781]; TRARG1 (BioGRID) [PMID 32296183]; TTYH1 (BioGRID) [PMID 33961781]; VIPR2 (IntAct/BioGRID) [PMID 28514442, 33961781].